Organism: Homo sapiens
Source: DisGeNET, all sources
Class: Disease or Syndrome

Score below 0.1, mostly text-mined (11):
- ACVR1B (activin A receptor type 1B)
- AGT (angiotensinogen)
- ANGPT2 (angiopoietin 2)
- ZFHX3 (zinc finger homeobox 3)
- ATF3 (activating transcription factor 3)
- VPS51 (VPS51 subunit of GARP complex)
- ACE (angiotensin I converting enzyme)
- EZH2 (enhancer of zeste 2 polycomb repressive complex 2 subunit)
- KCNN3 (potassium calcium-activated channel subfamily N member 3)
- MYH7 (myosin heavy chain 7)
- REN (renin)

Disease: ATRIAL ENLARGEMENT
UMLS: C0741276
